# mitochondrial DNA depletion syndrome 8A

Organism: Danio rerio
Source: Alliance of Genome Resources disease annotations
Evidence codes: IEA electronic annotation

A mitochondrial DNA depletion syndrome that is characterized by neonatal hypotonia, lactic acidosis, and neurologic deterioration, and has material basis in autosomal recessive inheritance of homozygous or compound heterozygous mutation in the ribonucleotide reductase regulatory TP53 inducible subunit M2B gene on chromosome 8q22.

Associated genes (1):
- rrm2b (ribonucleotide reductase M2 b): implicated via orthology, IEA based on RRM2B (Hsa)

Identifier: DOID:0080127
Synonyms: mitochondrial DNA depletion syndrome 8A (encephalomyopathic type with renal tubulopathy); mitochondrial DNA depletion syndrome, encephalomyopathic form, with renal tubulopathy, autosomal recessive; mitochondrial myopathy with sensorimotor polyneuropathy, ophthalmoplegia, and pseudo-obstruction; mitochondrial neurogastrointestinal encephalopathy disease; mitochondrial neurogastrointestinal encephalopathy syndrome; MNGIE Disease
Parent terms: is a autosomal recessive disease; is a intestinal pseudo-obstruction; is a syndrome; is a mitochondrial encephalomyopathy; is a Mitochondrial DNA Depletion Syndrome, MNGIE Type
